Curated Gene Ontology annotations of one organism
Evidence codes: ISS sequence or structural similarity

L-tryptophan catabolic process (biological process, GO:0006569)
- kynA (Tryptophan 2,3-dioxygenase): involved in, ISS
- kynB (Kynurenine formamidase): involved in, ISS

L-tryptophan 2,3-dioxygenase activity (molecular function, GO:0004833)
- kynA: enables, ISS

arylformamidase activity (molecular function, GO:0004061)
- kynB: enables, ISS

heme binding (molecular function, GO:0020037)
- kynA: enables, ISS

protein homodimerization activity (molecular function, GO:0042803)
- hemF (Oxygen-dependent coproporphyrinogen-III oxidase): enables, ISS

transaldolase activity (molecular function, GO:0004801)
- tal (Transaldolase): enables, ISS

Organism: Burkholderia pseudomallei 668
